Aeromonas hydrophila subsp. hydrophila ATCC 7966: curated Gene Ontology annotations
Source: UniProt-GOA
Evidence codes: EXP inferred from experiment; ISS sequence or structural similarity

NAD+-protein-arginine ADP-ribosyltransferase activity (molecular function, GO:0106274)
- vgrG1 (Type VI secretion system spike protein VgrG1): enables, EXP PMID:19880608

alanine racemase activity (molecular function, GO:0008784)
- bsr (Broad specificity amino-acid racemase): enables, EXP PMID:24419381

amino-acid racemase activity (molecular function, GO:0047661)
- bsr: enables, EXP PMID:24419381

arginine racemase activity (molecular function, GO:0047679)
- bsr: enables, EXP PMID:24419381

glycerol kinase activity (molecular function, GO:0004370)
- glpK (Glycerol kinase): enables, ISS

lysine racemase activity (molecular function, GO:0018113)
- bsr: enables, EXP PMID:24419381

methionine racemase activity (molecular function, GO:0018111)
- bsr: enables, EXP PMID:24419381

protein homodimerization activity (molecular function, GO:0042803)
- hemF (Oxygen-dependent coproporphyrinogen-III oxidase): enables, ISS

serine racemase activity (molecular function, GO:0030378)
- bsr: enables, EXP PMID:24419381

bacterial-type flagellum basal body (cellular component, GO:0009425)
- flgB (Flagellar basal body rod protein FlgB): located in, ISS

extracellular region (cellular component, GO:0005576)
- vgrG1: located in, EXP PMID:19880608

periplasmic space (cellular component, GO:0042597)
- bsr: located in, ISS

glycerol metabolic process (biological process, GO:0006071)
- glpK: involved in, ISS

symbiont-mediated perturbation of host actin cytoskeleton via actin crosslinking (biological process, GO:0141031)
- AHA_1359 (Structural toxin protein RtxA): involved in, EXP PMID:22814176
